# anterior ganglion

Organism: Caenorhabditis elegans
Source: Alliance of Genome Resources curated wild-type expression
Further genes annotated only to more specific terms: 372

ganglion anterior to the nerve ring

Genes expressed here (21):
- arrd-15 (Arrestin C-terminal-like domain-containing protein;Arrestin domain-containing protein 15): (Nematoda Life Stage, in situ reporter) PMID:7581455
- ceh-32 (Homeobox protein ceh-32): (Nematoda Life Stage, immunohistochemistry) PMID:11476572
- daf-1 (Cell surface receptor daf-1): (Nematoda Life Stage, in situ reporter) PMID:10887089
- daf-9 (3-ketosteroid oxygenase;Cytochrome P450): (Nematoda Life Stage, in situ reporter) PMID:15084462
- gpa-2 (Guanine nucleotide-binding protein alpha-2 subunit): (Nematoda Life Stage, immunohistochemistry) PMID:15342507
- hda-1 (Histone deacetylase 1): (Nematoda Life Stage, in situ reporter) PMID:23797102
- kal-1 (WAP-type 'four-disulfide core): (Nematoda Life Stage, in situ reporter) PMID:11874923
- kin-29 (Serine/threonine-protein kinase kin-29): (Nematoda Life Stage, in situ reporter) PMID:11832225
- let-765 (Protein strawberry notch homolog): (Nematoda Life Stage, in situ reporter) PMID:20230814
- nep-21 (Neprilysin-2;Neprilysin-21): (Nematoda Life Stage, in situ reporter) PMID:11223883
- nhr-50 (Nuclear receptor domain-containing protein): (Nematoda Life Stage, in situ reporter) PMID:10545240
- nhr-66 (Nuclear hormone receptor family member nhr-66): (Nematoda Life Stage, in situ reporter) PMID:10545240
- nhr-84 (Nuclear Hormone Receptor family): (Nematoda Life Stage, in situ reporter) PMID:10545240
- nhr-91 (Nuclear hormone receptor family member nhr-91): (Nematoda Life Stage, in situ reporter) PMID:14738886
- nhx-5 (Sodium/hydrogen exchanger): (Nematoda Life Stage, in situ reporter) PMID:12021279
- pkc-1 (Protein kinase C;Protein kinase C-like 1B): (Nematoda Life Stage, in situ reporter) PMID:8132661
- skn-1 (BZIP domain-containing protein;Protein skinhead-1): (Nematoda Life Stage, in situ reporter) PMID:28459841
- srh-270 (Serpentine Receptor, class H): (Nematoda Life Stage, in situ reporter) PMID:29293491
- srr-10 (Serpentine Receptor, class R): (Nematoda Life Stage, in situ reporter) PMID:28108553
- tba-1 (Tubulin alpha chain): (Nematoda Life Stage, immunohistochemistry) PMID:7742369
- vab-2 (Ephrin RBD domain-containing protein): (Nematoda Life Stage, in situ reporter) PMID:23979582

Identifier: WBbt:0005375
Parent terms: is a head ganglion
Child terms with annotated genes: anterior ganglion (post) (341); anterior ganglion (ant) (50)
